# YY2 (YY2 transcription factor)

Organism: Homo sapiens
Source: ChEA3 tissue library, brain
Content: genes co-expressed with the factor in samples of this tissue

Co-expressed genes (300):
RP11-52B19.1, OR1L6, FYB1, RHOXF2, RPL9P32, RP11-357G3.2, CX3CR1, CTC-412M14.5, RPS3AP33, ZPBP, AC021876.4, IQGAP3, CTDSPL2, RPL36AP45, RP11-388M20.7, KLHL34, RP11-423F24.3, BMAL2, RPS3AP30, RP11-662B19.1, GCFC2, OPRPN, RP11-30B1.1, SEC63, BTBD10,
NUDT10, DMRTA2, PSMA2P1, GLYATL2, TULP3, ASXL2, SOST, PRSS37, SCGB2A2, PPTC7, RPL9P30, AQP12A, OR7E126P, ITGA2, ZNF19, DAZAP2, CMTM2, CTD-2007H13.1, STPG3, NUTM2HP, ZNF543, KRT2, FAM120A, SDCBPP2, RAE1,
GPRASP3P1, GALNTL5, ARL11, ZNF766, RPL23AP53, LDHC, TCP10L3, PHB1P6, NIN, RPA2, ZNF217, RP11-146N23.1, IYD, HSPA8P7, SLAIN2, RP11-39H3.1, RP11-1264N5.1, RP11-456P18.2, MARCHF6, CARD10, SLCO5A1, RP11-678G14.5, RP11-492I2.1, ELOCP29, RP11-281B1.2,
FZD8, FEZF2, TEX11, OR7E8P, GSTCD, XRCC2, HMGN5, CLDN23, BCOR, NUP50, RPL31P61, INSL6, KCNJ14, SAMD8, SHLD2P2, RBM41, PYGO1, IL22RA2, CYP4F24P, RP11-90H3.1, MIA2, SALL1, BLMH, GP1BA, ZNF550,
ARL6IP5, MID1, GAN, FCRL2, NF1P12, BTN2A1, PNPT1, BLTP3B, HIGD1AP14, SMC3, NUS1P3, MYBL1, TPRXL, ACTL6A, C1GALT1C1L, P2RY12, HNRNPA3P15, CCT2, TEX35, OVOS2P, CNTLN, HP1BP3, FCN1, LEF1, CD2AP,
ATP6AP1L, SP100, MRPS21P7, GP5, C2orf69, MRPS21P8, ANKRD31, ARRDC5, TRIM60P19, CH17-39B16.5, ABCC4, RP11-1012A1.4, ABCC11, MRM3, RBMXP1, RP11-753E22.3, CLNK, CST8, RP11-355B11.1, EIF4E2P1, RP11-564P9.1, UTP3, SRRM1, MIR1915HG, RP11-525E9.1,
RP11-601I15.1, SYNE2, SLC36A2, FST, HMGN1P18, RPL12P48, GTF3C3, GARIN2, FOXRED2, SH3BP1, ZNF154, EML4, EIPR1, VCAN, OSER1, MAGT1, EMX2, RP11-157L10.1, RP11-440D17.6, ZBTB1, RP4-581F12.1, CTD-2014B16.2, AC073610.5, AC117490.2, RP3-511B24.5,
CNOT4, DTL, CPLX4, AC074367.1, AJUBA, PGRMC2, PARGP1, GPR22, OSBPL9P2, DDX12P, RP11-94P14.1, NOTCH2, MTATP6P4, HMGB1P8, RP11-639F1.3, PABPC1P2, RP11-344N17.11, RP11-752G15.4, AC079354.6, AC017035.2, RP11-629B11.4, EOMES, G6PC2, AC105052.1, PCLAF,
MTND2P21, DHX35, PBRM1, RPL7P28, TRIM40, RP11-429P3.2, ITGA6, PHB1P15, RP11-641A6.5, SLC35A3, ANKRD20A11P, RPA3, EIF6, ID4, MTNR1B, ZNF626, KRTAP5-10, LMOD3, RPS24P18, ATXN7, RP11-643G16.4, RP11-464D20.2, BNIP3P33, HK2, CTD-3105H18.5,
ASNSD1, SVIL, CMTM6, DCAF13, CCNB1IP1, ATP6V1C2, SRGAP1, RP11-118M12.2, PFDN4, RPL23AP81, SH3RF1, MME, RHOBTB1, BIN2P2, RP11-49E18.1, RP11-483K5.2, KANSL1L, RP11-474D14.2, PCSK7, RP11-553D4.2, DNAJC3, TLR4, RCBTB2, LIMD1, AQP12B,
STK38L, ANP32E, FYCO1, IST1, HSPD1P2, RP11-345K9.3, INTS9, SLC25A16, KCNH8, LCP2, GDPGP1, CDAN1, ZSCAN5A, ACSS3, KCTD9, LIPG, PSMD11, S100A7A, AC005752.10, RP11-456N14.6, HNRNPA3P4, MCCC1, MGAM2, RP11-154D6.2, RBM45,
RSRC2, RP11-440D17.2, RBBP7, PTGES, ATP5F1AP10, PEX13, VPS26BP1, GLUD1P4, CTTNBP2, MAML1, NKX2-6, GDI2P2, MSRB1P1, BCORL1, CTC-250P20.2, TPTE2P2, RP11-77K12.5, RP11-122C5.2, COL4A5, FSCN2, PROM2, MYCLP2, HNRNPMP2, RP5-1107A17.2, PPP6C
